# NDUFA9

Organism: Homo sapiens
Source: miEAA, miRTarBase mature

microRNAs (12):
- hsa-miR-6761-5p
- hsa-miR-4524b-3p
- hsa-miR-4329
- hsa-miR-4727-5p
- hsa-miR-16-5p
- hsa-miR-100-5p
- hsa-miR-6738-3p
- hsa-miR-4524a-3p
- hsa-miR-4762-3p
- hsa-miR-4251
- hsa-miR-4303
- hsa-miR-5001-3p
